Organism: Rattus norvegicus
Source: Alliance of Genome Resources disease annotations
Evidence codes: IEA electronic annotation

Associated genes (9):
- Degs1 (delta(4)-desaturase, sphingolipid 1): implicated via orthology, IEA based on degs1 (Dre)
- Degs1l1 (delta(4)-desaturase, sphingolipid 1 like 1): implicated via orthology, IEA based on degs1 (Dre)
- Degs1l2 (delta(4)-desaturase, sphingolipid 1 like 2): implicated via orthology, IEA based on degs1 (Dre)
- Mal (mal, T-cell differentiation protein): implicated via orthology, IEA based on MAL (Hsa)
- Polr1a (RNA polymerase I subunit A): implicated via orthology, IEA based on POLR1A (Hsa)
- Polr1c (RNA polymerase I and III subunit C): implicated via orthology, IEA based on RPC40 (Sce)
- Polr3a (RNA polymerase III subunit A): implicated via orthology, IEA based on RPO31 (Sce)
- Polr3b (RNA polymerase III subunit B): implicated via orthology, IEA based on RET1 (Sce)
- Polr3k (RNA polymerase III subunit K): implicated via orthology, IEA based on RPC11 (Sce)

Further genes annotated to more specific terms (23):
Tubb4a, Hycc1, Tmem106b, Ufm1, Aimp2, Vps11, Cldn11, Hycc2, Cnp, Tmem163, Rars1, Hikeshi, Hspd1, Hspd1l1, Atp11a, Tmem63a, Eprs1, Aimp1, Gjc2, Pycr2, Rnf220, Slc35b2, Plp1

Disease: hypomyelinating leukodystrophy
A leukodystrophy characterized by improper formation of the myelin sheath in the central nervous system resulting in T2 hyperintensity and variable T1 signal on magnetic resonance imaging.
Identifier: DOID:0060786
Synonyms: HLD
Parent terms: is a leukodystrophy; is a Hereditary Central Nervous System Demyelinating Diseases
Child terms with annotated genes: hypomyelinating leukodystrophy 2 (1); hypomyelinating leukodystrophy 10 (1); hypomyelinating leukodystrophy 4 (2); hypomyelinating leukodystrophy 3 (1); hypomyelinating leukodystrophy 9 (1); hypomyelinating leukodystrophy 11 (1); hypomyelinating leukodystrophy 5 (2); hypomyelinating leukodystrophy 7 (1); hypomyelinating leukodystrophy 13 (1); hypomyelinating leukodystrophy 12 (1); hypomyelinating leukodystrophy 8 (1); hypomyelinating leukodystrophy 6 (1); hypomyelinating leukodystrophy 23 (1); hypomyelinating leukodystrophy 15 (1); hypomyelinating leukodystrophy 18 (3); hypomyelinating leukodystrophy 19 (1); hypomyelinating leukodystrophy 25 (1); hypomyelinating leukodystrophy 22 (1); hypomyelinating leukodystrophy 26 (1); hypomyelinating leukodystrophy 17 (1); hypomyelinating leukodystrophy 16 (1); hypomyelinating leukodystrophy 24 (1); hypomyelinating leukodystrophy 21 (1); hypomyelinating leukodystrophy 14 (1); hypomyelinating leukodystrophy 20 (1); Pelizaeus-Merzbacher disease (1)
